regulation of cell projection organization
Rattus norvegicus, Gene Ontology annotations

Any process that modulates the frequency, rate or extent of a process involved in the formation, arrangement of constituent parts, or disassembly of cell projections.

Identifier: GO:0031344
Synonyms: regulation of cell projection organisation
Parent terms: is a regulation of cellular component organization
Regulates: regulates cell projection organization
Child terms with annotated genes: negative regulation of cell projection organization (233); positive regulation of cell projection organization (489); regulation of cell projection assembly (248); regulation of plasma membrane bounded cell projection organization (833); regulation of neuron projection arborization (15)
Aspect: biological process
Further genes annotated only to more specific terms: 843
Evidence codes: IBA biological aspect of ancestor; IEA electronic annotation; ISO sequence orthology

Genes annotated directly (5):
- Arap1 (ArfGAP with RhoGAP domain, ankyrin repeat and PH domain 1): involved in, IBA
- Cimap3 (ciliary microtubule associated protein 3): involved in, ISO
- Ermn (ermin): acts upstream of or within, ISO | involved in, IBA; IEA; ISO
- Lrrk2 (leucine-rich repeat kinase 2): involved in, IBA
- Sema4d (semaphorin 4D): involved in, IEA; ISO
